# AUUUCAC

Organism: Gallus gallus
Source: miEAA, miRBase Seed family mature

microRNAs (1):
- gga-miR-138-2-3p
